NSDHL (Homo sapiens): relations recorded in curated interaction databases

NSDHL interacts with ACE2 (BioGRID) [PMID 36057605]; ADIPOR2 (BioGRID) [PMID 35993436]; AGR2 (BioGRID) [PMID 30575818]; AK4 (BioGRID) [PMID 33961781]; AKAP12 (BioGRID) [PMID 35271311]; ANPEP (BioGRID) [PMID 34709727]; APOO (BioGRID) [PMID 32877691]; ATF1 (BioGRID) [PMID 25192599]; ATP2A1 (BioGRID) [PMID 34079125]; ATP2A2 (BioGRID) [PMID 35271311]; ATXN1 (IntAct) [PMID 32814053]; B3GAT1 (BioGRID) [PMID 34079125]; BCAP31 (BioGRID) [PMID 34079125, 35271311]; BIRC3 (BioGRID) [PMID 30948266]; C9orf78 (BioGRID) [PMID 35241646]; CANX (IntAct/BioGRID) [PMID 29568061]; CCNL2 (BioGRID) [PMID 26186194]; CCR1 (BioGRID) [PMID 33961781]; CDC42 (BioGRID) [PMID 31871319]; CDS1 (BioGRID) [PMID 35271311]; CFTR (IntAct) [PMID 36012204]; CKAP4 (BioGRID) [PMID 34079125]; CLEC4E (BioGRID) [PMID 34709727]; CLTA (BioGRID) [PMID 35271311]; COMT (IntAct/BioGRID) [PMID 27173435].
NSDHL interacts with COPA (BioGRID) [PMID 35271311]; COPB2 (BioGRID) [PMID 35271311]; COPE (BioGRID) [PMID 35271311]; CSNK2A1 (BioGRID) [PMID 35831314]; CXADR (BioGRID) [PMID 34079125]; CYB5R3 (BioGRID) [PMID 31536960]; CYP1A1 (BioGRID) [PMID 26186194]; CYP2C9 (BioGRID) [PMID 34079125]; DCAKD (BioGRID) [PMID 35271311]; DERL1 (BioGRID) [PMID 34079125]; DIPK1C (IntAct/BioGRID) [PMID 30021884]; DNAJC25 (BioGRID) [PMID 33957083]; ELL (BioGRID) [PMID 35831314]; ELOVL5 (BioGRID) [PMID 34079125]; EMC1 (BioGRID) [PMID 27342126]; EMC2 (BioGRID) [PMID 27342126]; EMD (BioGRID) [PMID 34079125]; EP300 (BioGRID) [PMID 33742100]; ERG28 (BioGRID) [PMID 36216146]; ESF1 (BioGRID) [PMID 35831314]; ESYT1 (BioGRID) [PMID 35271311]; EVC2 (IntAct/BioGRID) [PMID 26638075]; FASN (BioGRID) [PMID 35271311]; FOXB1 (IntAct/BioGRID) [PMID 25609649]; FOXG1 (IntAct/BioGRID) [PMID 25609649].
NSDHL interacts with FOXI2 (IntAct/BioGRID) [PMID 25609649]; FOXL1 (IntAct/BioGRID) [PMID 25609649]; FOXL2 (IntAct/BioGRID) [PMID 25609649]; FUS (BioGRID) [PMID 25192599]; GJA1 (BioGRID) [PMID 34079125]; GJD3 (BioGRID) [PMID 34079125]; GPR35 (IntAct/BioGRID) [PMID 28298427]; HCCS (IntAct/BioGRID) [PMID 27173435]; HLA-C (BioGRID) [PMID 26186194]; HRAS (IntAct) [PMID 30194290]; HSCB (IntAct/BioGRID) [PMID 28380382]; HSD17B11 (BioGRID) [PMID 34079125]; HSD17B12 (BioGRID) [PMID 35271311]; HSD3B7 (BioGRID) [PMID 34079125]; HSPA8 (BioGRID) [PMID 32687490]; HTR3C (BioGRID) [PMID 26186194]; IDI1 (BioGRID) [PMID 35271311]; INS (BioGRID) [PMID 32457219]; IST1 (BioGRID) [PMID 35271311]; KRAS (IntAct/BioGRID) [PMID 30194290]; LAMP2 (BioGRID) [PMID 34079125]; LAMP3 (BioGRID) [PMID 34079125]; LMAN1 (BioGRID) [PMID 34079125]; LMNB1 (BioGRID) [PMID 34079125]; LNPK (BioGRID) [PMID 34079125].
NSDHL interacts with LRRC59 (BioGRID) [PMID 32788342, 34079125]; LRRK2 (IntAct) [PMID 31046837]; MAGT1 (BioGRID) [PMID 35271311]; MALAT1 (BioGRID) [PMID 28973437]; MARCHF5 (BioGRID) [PMID 32877691]; MARCKS (BioGRID) [PMID 34079125]; MBNL1 (BioGRID) [PMID 33961781]; MOV10 (BioGRID) [PMID 22658674]; MTCL1 (BioGRID) [PMID 35271311]; MVD (BioGRID) [PMID 35271311]; NFKB1 (IntAct) [PMID 25609649]; NR2C2 (BioGRID) [PMID 30463901]; NR3C1 (BioGRID) [PMID 31182584]; NRAS (IntAct/BioGRID) [PMID 30194290]; NUP155 (BioGRID) [PMID 34079125]; NXF1 (BioGRID) [PMID 22658674]; ORC4 (BioGRID) [PMID 33961781]; OTULINL (BioGRID) [PMID 31056421]; PANX1 (BioGRID) [PMID 34079125]; PEBP1 (BioGRID) [PMID 31536960]; PINK1 (BioGRID) [PMID 33961781]; PLEKHA4 (BioGRID) [PMID 31091453]; POMT1 (BioGRID) [PMID 35271311]; PRKN (BioGRID) [PMID 35256949, 35509820]; PTPN1 (BioGRID) [PMID 32877691].
NSDHL interacts with PTTG1IP (BioGRID) [PMID 35831314]; RAB11A (BioGRID) [PMID 34079125]; RAB35 (BioGRID) [PMID 34079125]; RAB3B (BioGRID) [PMID 34079125]; RAB4A (BioGRID) [PMID 34079125]; RAB5C (BioGRID) [PMID 34079125]; RAB9A (BioGRID) [PMID 34079125]; RAC2 (BioGRID) [PMID 31871319]; RAC3 (BioGRID) [PMID 31871319]; RAF1 (BioGRID) [PMID 36244648]; RARS2 (BioGRID) [PMID 26186194]; REEP5 (BioGRID) [PMID 34079125]; RHBDD1 (IntAct/BioGRID) [PMID 31177093, 32296183]; RHBDF2 (BioGRID) [PMID 31177093]; RHOA (BioGRID) [PMID 31871319]; RHOB (BioGRID) [PMID 31871319]; RHOC (BioGRID) [PMID 31871319]; RHOD (BioGRID) [PMID 31871319]; RHOF (BioGRID) [PMID 31871319]; RHOG (BioGRID) [PMID 31871319]; RHOJ (BioGRID) [PMID 31871319]; RMDN3 (BioGRID) [PMID 32877691]; RND2 (BioGRID) [PMID 31871319]; RNF4 (BioGRID) [PMID 29180619]; RPL35A (BioGRID) [PMID 33961781].
NSDHL interacts with RPN1 (BioGRID) [PMID 34079125]; RPN2 (BioGRID) [PMID 34079125]; SEC61B (BioGRID) [PMID 34079125]; SEC62 (BioGRID) [PMID 34079125]; SERBP1 (BioGRID) [PMID 33961781]; SLC31A1 (BioGRID) [PMID 33961781]; SSR1 (BioGRID) [PMID 34079125]; ST7 (BioGRID) [PMID 29395067]; STIM1 (BioGRID) [PMID 34079125]; STX4 (BioGRID) [PMID 34079125]; STX7 (BioGRID) [PMID 34079125]; SYNE3 (BioGRID) [PMID 34079125]; SYT6 (BioGRID) [PMID 33961781]; SYVN1 (BioGRID) [PMID 31056421]; TAX1BP1 (BioGRID) [PMID 33545068]; TCTN2 (IntAct/BioGRID) [PMID 26638075]; TCTN3 (IntAct/BioGRID) [PMID 26638075]; TENT5C (BioGRID) [PMID 32963011]; TIPARP (BioGRID) [PMID 35439318]; TMEM17 (IntAct/BioGRID) [PMID 26638075]; TMEM216 (IntAct/BioGRID) [PMID 26638075]; TMEM30A (BioGRID) [PMID 26186194, 33961781]; TMEM31 (BioGRID) [PMID 32296183]; TMPO (BioGRID) [PMID 34079125]; TMPRSS4 (BioGRID) [PMID 34709727].
NSDHL interacts with TMT1A (BioGRID) [PMID 34079125]; TMX2 (IntAct/BioGRID) [PMID 32296183]; TOE1 (BioGRID) [PMID 35271311]; TRIM28 (BioGRID) [PMID 29955894]; TRIM67 (BioGRID) [PMID 36215168]; UBQLN2 (BioGRID) [PMID 30442662]; USP47 (IntAct/BioGRID) [PMID 28514442, 33961781]; VAPB (BioGRID) [PMID 35271311]; ZRANB1 (BioGRID) [PMID 35944360].